# GOMF_KERATIN_FILAMENT_BINDING

Organism: Homo sapiens
Source: MSigDB 2026.2.Hs, GO molecular function

keratin filament binding

Members (6):
- EPPK1 (epiplakin 1)
- KRT14 (keratin 14)
- KRT74 (keratin 74)
- SACK1H (scaffolding CK1 anchoring protein H)
- SIRT1 (sirtuin 1)
- VIM (vimentin)

Exact source: GO:1990254
